Compound: PD231559
Species: Homo sapiens
Database: Probes & Drugs

Targets (6):
- ALDH1A1 (aldehyde dehydrogenase 1 family member A1): biochemical pActivity 4.5
- FTL (ferritin light chain): biochemical pActivity 5.4
- GPR55 (G protein-coupled receptor 55): biochemical pActivity 5.34
- KDM4E (lysine demethylase 4E): biochemical pActivity 4.4
- KMT2A (lysine methyltransferase 2A): biochemical pActivity 6.15
- MEN1 (menin 1): biochemical pActivity 6.15
